# xdh

Organism: Homo sapiens
Source: Harmonizome dataset GeneRIF Biological Term Annotations
Set type: biological term
Association: gene-biological term associations from literature-supported statements describing functions of genes
Measurement: association by literature curation

xanthine dehydrogenase. Xanthine dehydrogenase belongs to the group of molybdenum-containing hydroxylases involved in the oxidative metabolism of purines. The encoded protein has been identified as a moonlighting protein based on its ability to perform mechanistically distinct functions. Xanthine dehydrogenase can be converted to xanthine oxidase by reversible sulfhydryl oxidation or by irreversible proteolytic modification. Defects in xanthine dehydrogenase cause xanthinuria, may contribute to adult respiratory stress syndrome, and may potentiate influenza infection through an oxygen metabolite-dependent mechanism. [provided by RefSeq, Jan 2014] (NCBI Entrez Gene Database, 7498)

Genes (2):
- XDH (xanthine dehydrogenase)
- MOCOS (molybdenum cofactor sulfurase)
